Relations of Saccharomyces cerevisiae RIT1 in curated interaction databases, through Pathway Commons

RIT1 interacts with CCR4 (BioGRID) [PMID 29158339]; SSA1 (IntAct) [PMID 19536198].